Disease: Morbid Obesity and Spermatogenic Failure
Species: Rattus norvegicus
Database: Rat Genome Database disease ontology annotations
Identifier: DOID:9004698
Synonyms: MOSPGF
Parent terms: is a spermatogenic failure; is a morbid obesity
Evidence codes: ISO sequence orthology

Genes annotated directly (1):
- Cep19 (centrosomal protein 19): ISO from OMIM; ISO from ClinVar PMID:28492532
